# hexuronate transmembrane transporter activity

Organism: Escherichia coli K-12
Source: Gene Ontology annotations
Aspect: molecular function
Evidence codes: IBA biological aspect of ancestor; IMP mutant phenotype

Enables the transfer of hexuronates from one side of a membrane to the other. A hexuronate is any monocarboxylic acid derived from a hexose by oxidation of C-6.

Genes annotated directly (1):
- exuT (hexuronate transporter): enables, IMP PMID:783117; IBA

Identifier: GO:0015134
Synonyms: hexuronide transmembrane transporter activity
Parent terms: is a monosaccharide transmembrane transporter activity; is a carboxylic acid transmembrane transporter activity
